Organism: Homo sapiens
Source: Harmonizome dataset DGIdb Drug Targets 2026
Set type: drug
Association: protein-drug associations by data aggregation and curation
Measurement: association by data aggregation

Genes (10):
SCN5A SCN7A SCN11A SCN3A SCN2A SCN4A SCN8A SCN1A SCN10A SCN9A

Set: MEPHENYTOIN
Link: https://dgidb.org/results?searchType=drug&searchTerms=MEPHENYTOIN
